Structure: larval pericardial cell
Species: Drosophila melanogaster
Database: Alliance of Genome Resources curated wild-type expression
Description: Cell type forming the outer layer of the dorsal vessel in the embryonic/larval abdomen. These cells sequester macromolecules from the hemolymph.
Identifier: FBbt:00001667
Synonyms: embryonic/larval pericardial cell
Parent terms: is a pericardial cell; is a trunk mesoderm derivative; part of larval circulatory system

Genes expressed here (98):
- abd-A (abdominal A): (embryonic stage 16, immunohistochemistry) PMID:12397110; (embryonic stage 16, RNA in situ) PMID:12397110
- alpha-Est10 (alpha-Esterase-10): (wandering third instar larval stage, in situ reporter)
- Amnionless (amnionless): (larval stage, RNA in situ) PMID:23264686; (embryonic stage, RNA in situ) PMID:23264686
- apt (apontic): (embryonic stage 13, RNA in situ); (embryonic stage 14, RNA in situ); 2 more
- Bacc (Bacchus): (wandering third instar larval stage, in situ reporter)
- bin3 (bicoid-interacting protein 3): (wandering third instar larval stage, in situ reporter)
- CadN (Cadherin-N): (wandering third instar larval stage, in situ reporter)
- CG10286 (uncharacterized protein): (wandering third instar larval stage, in situ reporter)
- CG15209 (uncharacterized protein): (embryonic stage 15, RNA in situ); (embryonic stage 13, RNA in situ); 2 more
- CG31145 (uncharacterized protein): (wandering third instar larval stage, in situ reporter)
- CG42709 (uncharacterized protein): (embryonic stage 16, RNA in situ); (embryonic stage 15, RNA in situ); 2 more
- CG4612 (uncharacterized protein): (wandering third instar larval stage, in situ reporter)
- CG4829 (uncharacterized protein): (embryonic stage 16, RNA in situ); (embryonic stage 15, RNA in situ); 2 more
- CG5080 (uncharacterized protein): (embryonic stage 16, RNA in situ); (embryonic stage 15, RNA in situ); 2 more
- CG7991 (uncharacterized protein): (wandering third instar larval stage, in situ reporter)
- ClC-b (Chloride channel-b): (larval stage, in situ reporter) PMID:28579255
- CR43276 (pseudo): (wandering third instar larval stage, in situ reporter)
- crp (cropped): (third instar larval stage, RNA in situ) PMID:25888431; (larval stage, immunohistochemistry) PMID:25888431
- Cubn (Cubilin): (embryonic stage, RNA in situ) PMID:23264686; (larval stage, RNA in situ) PMID:23264686
- Dg (Dystroglycan): (embryonic stage, RNA in situ) PMID:15161095
- dpy (dumpy): (embryonic stage 16, RNA in situ); (embryonic stage 15, RNA in situ); 2 more
- drm (drumstick): (embryonic stage 16, RNA in situ); (embryonic stage 14, RNA in situ); 2 more
- Dys (Dystrophin): (embryonic stage 16, RNA in situ) PMID:17543506; (embryonic stage 16, RNA in situ) PMID:11223239; 3 more
- E2f1 (E2F transcription factor 1): (wandering third instar larval stage, in situ reporter)
- Eip75B (Ecdysone-induced protein 75B): (wandering third instar larval stage, in situ reporter)
- eve (even skipped): (embryonic stage 15, RNA in situ); (embryonic stage 16, immunohistochemistry) PMID:17419994; 8 more
- Fer1HCH (Ferritin 1 heavy chain homologue): (wandering third instar larval stage, in situ reporter) PMID:19465081
- fz (frizzled): (wandering third instar larval stage, in situ reporter)
- Gale (UDP-galactose 4'-epimerase): (embryonic stage 13, RNA in situ); (embryonic stage 15, RNA in situ); 2 more
- Grip (Glutamate receptor interacting protein): (embryonic stage 13, RNA in situ); (embryonic stage 15, RNA in situ); 2 more
- GstS1 (Glutathione S transferase S1): (embryonic stage 16, RNA in situ); (embryonic stage 14, RNA in situ); 2 more
- Hand (hand): (second instar larval stage, in situ reporter) PMID:18060846; (second instar larval stage, in situ reporter) PMID:16455308; 14 more
- Herp (Homocysteine-induced endoplasmic reticulum protein): (wandering third instar larval stage, in situ reporter)
- Hmbs (Hydroxymethylbilane synthase): (wandering third instar larval stage, in situ reporter)
- how (held out wings): (embryonic stage 15, in situ reporter) PMID:28305845; (embryonic stage 13, in situ reporter) PMID:28305845; 6 more
- Hr3 (Hormone receptor 3): (prepupal stage P2, immunohistochemistry) PMID:9165123; (prepupal stage P1, immunohistochemistry) PMID:9165123
- Hr51 (Hormone receptor 51): (wandering third instar larval stage, in situ reporter)
- htl (heartless): (embryonic stage 15, RNA in situ); (embryonic stage 13, RNA in situ); 2 more
- Idgf2 (Imaginal disc growth factor 2): (larval stage, in situ reporter) PMID:28230183
- js (jiangshi): (second instar larval stage, in situ reporter) PMID:35595239; (first instar larval stage, in situ reporter) PMID:35595239
- jumu (jumeau): (embryonic stage 17, RNA in situ) PMID:22814603; (embryonic stage 16, RNA in situ) PMID:22814603
- kirre (kin of irre): (embryonic stage, immunohistochemistry) PMID:18971929; (larval stage, immunohistochemistry) PMID:18971929
- Klf15 (Kruppel-like factor 15): (second instar larval stage, immunohistochemistry) PMID:26301956; (third instar larval stage, immunohistochemistry) PMID:26301956; 2 more
- kn (knot): (embryonic stage 13, RNA in situ); (embryonic stage 15, RNA in situ); 2 more
- l(1)G0196 (lethal (1) G0196): (embryonic stage 13, RNA in situ); (embryonic stage 14, RNA in situ); 2 more
- Lime (Linking immunity and metabolism): (embryonic stage 15, RNA in situ); (embryonic stage 14, RNA in situ); 2 more
- loh (lonely heart): (embryonic stage 16, RNA in situ) PMID:23874219; (embryonic stage 15, RNA in situ) PMID:23874219; 3 more
- LpR1 (Lipophorin receptor 1): (larval stage, immunohistochemistry) PMID:19557185
- LpR2 (Lipophorin receptor 2): (larval stage, immunohistochemistry) PMID:19557185
- Lrch (Leucine-rich-repeats and calponin homology domain protein): (embryonic stage 14, RNA in situ); (embryonic stage 16, RNA in situ); 2 more
- Mef2 (Myocyte enhancer factor 2): (late embryonic stage, RNA in situ) PMID:8052612
- Meltrin (meltrin): (wandering third instar larval stage, in situ reporter)
- Men-b (Malic enzyme b): (wandering third instar larval stage, in situ reporter)
- Mes2 (Mesoderm-expressed 2): (embryonic stage 13, RNA in situ); (embryonic stage 14, RNA in situ); 2 more
- Mipp1 (Multiple inositol polyphosphate phosphatase 1): (embryonic stage 15, RNA in situ); (embryonic stage 13, RNA in situ); 2 more
- mspo (M-spondin): (embryonic stage 16, RNA in situ); (embryonic stage 15, RNA in situ); 2 more
- Nak (Numb-associated kinase): (wandering third instar larval stage, in situ reporter)
- Nap1 (Nucleosome assembly protein 1): (wandering third instar larval stage, in situ reporter)
- Nep4 (Neprilysin 4): (embryonic stage 16, RNA in situ); (embryonic stage 14, RNA in situ); 2 more
- Nnf1a (Nnf1a): (wandering third instar larval stage, in situ reporter)
- numb (numb): (embryonic stage 17, RNA in situ) PMID:22814603; (embryonic stage 16, RNA in situ) PMID:22814603
- odd (odd skipped): (embryonic stage 15, RNA in situ); (embryonic stage 15, immunohistochemistry) PMID:10960790; 11 more
- Pax (Paxillin): (embryonic stage 15, RNA in situ); (embryonic stage 16, RNA in situ); 2 more
- prc (pericardin): (third instar larval stage L2, immunohistochemistry) PMID:18060846; (embryonic stage 17, in situ reporter) PMID:17507674; 26 more
- Rbfox1 (RNA-binding Fox protein 1): (embryonic stage 17(iii), immunohistochemistry) PMID:20226779; (dorsal closure stage, immunohistochemistry) PMID:20226779; 30 more
- rdo (reduced ocelli): (embryonic stage 15, RNA in situ); (embryonic stage 13, RNA in situ); 2 more
- rdog (red dog mine): (wandering third instar larval stage, in situ reporter)
- rho (rhomboid): (embryonic stage 14, RNA in situ); (embryonic stage 15, RNA in situ); 2 more
- Rho1 (Rho1): (wandering third instar larval stage, in situ reporter)
- RhoBTB (Rho-related BTB domain containing): (embryonic stage 15, RNA in situ); (embryonic stage 13, RNA in situ); 2 more
- rudhira (rudhira): (third instar larval stage L2, immunohistochemistry) PMID:18060846; (third instar - cleared gut stage, immunohistochemistry) PMID:18060846; 10 more
- Rx (Retinal Homeobox): (embryonic stage 13, RNA in situ); (embryonic stage 16, RNA in situ); 2 more
- scaf (scarface): (embryonic stage 15, RNA in situ); (embryonic stage 13, RNA in situ); 2 more
- Sema5c (Semaphorin 5c): (embryonic stage 17, RNA in situ) PMID:10704872; (embryonic stage 16, RNA in situ) PMID:10704872; 3 more
- sick (sickie): (embryonic stage 13, RNA in situ); (embryonic stage 14, RNA in situ); 2 more
- slbo (slow border cells): (wandering third instar larval stage, in situ reporter)
- sns (sticks and stones): (larval stage, in situ reporter) PMID:23445342; (larval stage, immunohistochemistry) PMID:18971929; 2 more
- spen (split ends): (wandering third instar larval stage, in situ reporter)
- spict (spichthyin): (third instar larval stage, in situ reporter) PMID:31690598
- spir (spire): (wandering third instar larval stage, in situ reporter)
- spri (sprint): (wandering third instar larval stage, in situ reporter)
- sprt (sprite): (embryonic stage 15, RNA in situ); (embryonic stage 13, RNA in situ); 2 more
- SREBP (Sterol regulatory element binding protein): (embryonic stage 15, RNA in situ); (embryonic stage 13, RNA in situ); 2 more
- srp (serpent): (first instar larval stage, in situ reporter) PMID:18060846; (larval stage, in situ reporter) PMID:23445342; 2 more
- stg (string): (embryonic stage 16, RNA in situ) PMID:22814603; (embryonic stage 17, RNA in situ) PMID:22814603
- Syn2 (Syntrophin-like 2): (embryonic stage, RNA in situ) PMID:15161095
- Traf4 (TNF-receptor-associated factor 4): (embryonic stage 16, RNA in situ) PMID:22814603; (embryonic stage 17, RNA in situ) PMID:22814603
- Tre1 (Trapped in endoderm 1): (embryonic stage 13, RNA in situ); (embryonic stage 14, RNA in situ); 2 more
- tup (tailup): (third instar larval stage, in situ reporter) PMID:36546531; (embryonic stage 13, immunohistochemistry) PMID:19088091; 9 more
- Ugt36A1 (UDP-glycosyltransferase family 36 member A1): (larval stage, in situ reporter) PMID:23445342; (larval stage, in situ reporter) PMID:8725239; 2 more
- unc-5 (unc-5): (embryonic stage 14, RNA in situ) PMID:21094637
- ush (u-shaped): (third instar larval stage, immunohistochemistry) PMID:17936744
- vkg (viking): (embryonic stage 13, RNA in situ); (embryonic stage 16, RNA in situ); 3 more
- wgn (wengen): (embryonic stage 14, RNA in situ); (embryonic stage 16, RNA in situ); 2 more
- wls (wntless): (embryonic stage 16, RNA in situ); (embryonic stage 15, RNA in situ); 2 more
- Wnt4 (Wnt oncogene analog 4): (embryonic stage 16, RNA in situ) PMID:22371299; (embryonic stage 17, RNA in situ) PMID:22371299
- wun (wunen): (wandering third instar larval stage, in situ reporter)
- zfh1 (Zn finger homeodomain 1): (embryonic stage 16, RNA in situ); (embryonic stage 14, RNA in situ); 2 more
